# protein linear deubiquitination

Organism: Gallus gallus
Source: Gene Ontology annotations
Aspect: biological process
Evidence codes: IBA biological aspect of ancestor; IEA electronic annotation

A protein deubiquitination process in which a linear polymer of ubiquitin, formed by the amino-terminal methionine (M1) of one ubiquitin molecule and by the carboxy-terminal glycine (G76) of the next, is removed from a protein.

Genes annotated directly (3):
- CYLD (CYLD lysine 63 deubiquitinase): involved in, IEA
- SPATA2 (spermatogenesis associated 2): involved in, IEA
- OTU (deubiquitinase with linear linkage specificity): involved in, IEA; IBA

Identifier: GO:1990108
Parent terms: is a protein deubiquitination
